Gene set: DOHH-2
Species: Homo sapiens
Database: Harmonizome dataset COSMIC Cell Line Gene CNV Profiles
Set type: cell line
Association: gene-cell line associations by copy number variation of gene across cell lines
Measurement: copy number variation by microarray

Low copy number (1):
MIR650
